MP_INCREASED_TRIGLYCERIDE_LIPASE_ACTIVITY
Mus musculus, MSigDB 2026.2.Mm, Mammalian Phenotype Ontology

greater ability to catalyze the reaction: triacylglycerol + H2O = diacylglycerol + a fatty acid anion

Exact source: MP:0011581

Members (5):
Angptl3, Angptl4, Angptl8, G0s2, Gm15441
